Organism: Homo sapiens
Source: Enrichr library Jensen DISEASES
Set type: genes associated with a disease
Resource: http://diseases.jensenlab.org/

Genes (19):
PLN PLEK SBF1 MTMR1 PIK3R4 MTMR12 MTMR14 MTMR8 SBF2 KBTBD13 AMPH MTMR6 MTMR2 PIK3C3 PIK3C2B BIN1 HACD1 GABRA3 PTPMT1

Gene set: Centronuclear myopathy
